genistein
Homo sapiens, Harmonizome dataset GeneRIF Biological Term Annotations

7-Hydroxyisoflavone with additional hydroxy groups at positions 5 and 4'. It is a phytoestrogenic isoflavone with antioxidant properties. (Chemical Entities of Biological Interest Ontology, CHEBI_28088)

Set type: biological term
Association: gene-biological term associations from literature-supported statements describing functions of genes
Measurement: association by literature curation

Genes (74):
- HIF1A (hypoxia inducible factor 1 subunit alpha)
- ESR1 (estrogen receptor 1)
- EIF4EBP1 (eukaryotic translation initiation factor 4E binding protein 1)
- TTR (transthyretin)
- HMOX1 (heme oxygenase 1)
- CDH5 (cadherin 5)
- NFE2L2 (NFE2 like bZIP transcription factor 2)
- MAPK11 (mitogen-activated protein kinase 11)
- CXADR (CXADR cell adhesion molecule)
- CYP24A1 (cytochrome P450 family 24 subfamily A member 1)
- ASAH1 (N-acylsphingosine amidohydrolase 1)
- TNFRSF10B (TNF receptor superfamily member 10b)
- KIF20A (kinesin family member 20A)
- PPARA (peroxisome proliferator activated receptor alpha)
- TOP2A (DNA topoisomerase II alpha)
- CDKN1A (cyclin dependent kinase inhibitor 1A)
- BRCA1 (BRCA1 DNA repair associated)
- FOSB (FosB proto-oncogene, AP-1 transcription factor subunit)
- MAPK1 (mitogen-activated protein kinase 1)
- EIF4G1 (eukaryotic translation initiation factor 4 gamma 1)
- FN1 (fibronectin 1)
- CYP1A2 (cytochrome P450 family 1 subfamily A member 2)
- RUNX2 (RUNX family transcription factor 2)
- ABCG2 (ATP binding cassette subfamily G member 2 (JR blood group))
- KISS1 (KiSS-1 metastasis suppressor)
- ELP1 (elongator acetyltransferase complex subunit 1)
- PCNA (proliferating cell nuclear antigen)
- ESR2 (estrogen receptor 2)
- ATM (ATM serine/threonine kinase)
- AR (androgen receptor)
- MAPK14 (mitogen-activated protein kinase 14)
- UGT1A6 (UDP glucuronosyltransferase family 1 member A6)
- SERPINB9 (serpin family B member 9)
- SRF (serum response factor)
- CFTR (CF transmembrane conductance regulator)
- IL10 (interleukin 10)
- PRKAA2 (protein kinase AMP-activated catalytic subunit alpha 2)
- MGMT (O-6-methylguanine-DNA methyltransferase)
- ERBB2 (erb-b2 receptor tyrosine kinase 2)
- JUN (Jun proto-oncogene, AP-1 transcription factor subunit)
- CASP3 (caspase 3)
- BIRC7 (baculoviral IAP repeat containing 7)
- UGT1A9 (UDP glucuronosyltransferase family 1 member A9)
- NOS3 (nitric oxide synthase 3)
- EGF (epidermal growth factor)
- MAPK3 (mitogen-activated protein kinase 3)
- EIF4E (eukaryotic translation initiation factor 4E)
- SFRP1 (secreted frizzled related protein 1)
- BRCA2 (BRCA2 DNA repair associated)
- APP (amyloid beta precursor protein)
- IGF1R (insulin like growth factor 1 receptor)
- PPARG (peroxisome proliferator activated receptor gamma)
- VEGFA (vascular endothelial growth factor A)
- BMP2 (bone morphogenetic protein 2)
- MIR1260B (microRNA 1260b)
- CCN2 (cellular communication network factor 2)
- PRKAB1 (protein kinase AMP-activated non-catalytic subunit beta 1)
- AKT1 (AKT serine/threonine kinase 1)
- PTEN (phosphatase and tensin homolog)
- CDKN2A (cyclin dependent kinase inhibitor 2A)
- PTGS2 (prostaglandin-endoperoxide synthase 2)
- TP53 (tumor protein p53)
- CREB1 (cAMP responsive element binding protein 1)
- SMAD4 (SMAD family member 4)
- UGT1A1 (UDP glucuronosyltransferase family 1 member A1)
- DKK1 (dickkopf Wnt signaling pathway inhibitor 1)
- MAP2K5 (mitogen-activated protein kinase kinase 5)
- TNF (tumor necrosis factor)
- FOS (Fos proto-oncogene, AP-1 transcription factor subunit)
- SMAD5 (SMAD family member 5)
- MAP2K4 (mitogen-activated protein kinase kinase 4)
- PRKACA (protein kinase cAMP-activated catalytic subunit alpha)
- GCLC (glutamate-cysteine ligase catalytic subunit)
- RARA (retinoic acid receptor alpha)
